Phenotype: Adenomatous colonic polyposis
Species: Homo sapiens
Database: Human Phenotype Ontology gene annotations
Description: Presence of multiple adenomatous polyps in the colon.
Identifier: HP:0005227
Synonyms: Multiple adenomatous colon polyps; Multiple colonic adenomatous polyps
Parent terms: is a Large intestinal polyposis; is a Neoplasm of the colon

Genes with this phenotype in their diseases (17):
- APC (APC regulator of Wnt signaling pathway): 5q22 microdeletion syndrome (ORPHA:261584, very frequent); Attenuated familial adenomatous polyposis (ORPHA:220460, frequent); familial adenomatous polyposis 1 (OMIM:175100, 31/31); 1 more
- AXIN2 (axin 2): AXIN2-related polyposis (ORPHA:401911, frequent); oligodontia-cancer predisposition syndrome (OMIM:608615, 5/17)
- BMPR1A (bone morphogenetic protein receptor type 1A): Hereditary mixed polyposis syndrome (ORPHA:157794, frequent); Generalized juvenile polyposis/juvenile polyposis coli (ORPHA:329971, frequent); polyposis syndrome, hereditary mixed, 2 (OMIM:610069); 1 more
- ENG (endoglin): Generalized juvenile polyposis/juvenile polyposis coli (ORPHA:329971, frequent)
- EPCAM (epithelial cell adhesion molecule): Lynch syndrome 8 (OMIM:613244, 1/10)
- GREM1 (gremlin 1, DAN family BMP antagonist): Hereditary mixed polyposis syndrome (ORPHA:157794, frequent)
- MBD4 (methyl-CpG binding domain 4, DNA glycosylase): tumor predisposition syndrome 2 (OMIM:619975, 7/7)
- MLH1 (mutL homolog 1): mismatch repair cancer syndrome 1 (OMIM:276300, 9/18)
- MSH3 (mutS homolog 3): familial adenomatous polyposis 4 (OMIM:617100, 4/4); MSH3-related polyposis (ORPHA:480536, very frequent)
- MUTYH (mutY DNA glycosylase): MUTYH-related polyposis (ORPHA:247798, frequent); familial adenomatous polyposis 2 (OMIM:608456)
- NTHL1 (nth like DNA glycosylase 1): NTHL1-related polyposis (ORPHA:454840, very frequent); familial adenomatous polyposis 3 (OMIM:616415, 7/7)
- PMS2 (PMS1 homolog 2, mismatch repair system component): mismatch repair cancer syndrome 4 (OMIM:619101)
- POLD1 (DNA polymerase delta 1, catalytic subunit): Polymerase proofreading-related polyposis (ORPHA:447877, frequent)
- POLE (DNA polymerase epsilon, catalytic subunit): Polymerase proofreading-related polyposis (ORPHA:447877, frequent)
- PTEN (phosphatase and tensin homolog): Juvenile polyposis of infancy (ORPHA:79076, obligate)
- RNF43 (ring finger protein 43): Serrated polyposis syndrome (ORPHA:157798, frequent)
- SMAD4 (SMAD family member 4): Generalized juvenile polyposis/juvenile polyposis coli (ORPHA:329971, frequent)
